Organism: Homo sapiens
Source: Harmonizome dataset Reactome Pathways 2024
Set type: pathway
Association: protein-pathway associations from curated pathways
Measurement: association by literature curation

Genes (15):
SLC22A3, SLC22A6, SLC22A16, SLC22A4, SLC22A11, SLC22A8, DDI2, SLC22A7, RUNX1, SLC67A1, SLC22A1, SLC22A2, SLC22A5, SLC22A15, SLC22A12

Gene list: Organic cation/anion/zwitterion transport
Link: https://reactome.org/PathwayBrowser/#/R-HSA-549132
